thiamine pyrophosphate binding
Pseudomonas aeruginosa PAO1, Gene Ontology annotations

Binding to thiamine pyrophosphate, the diphosphoric ester of thiamine. Acts as a coenzyme of several (de)carboxylases, transketolases, and alpha-oxoacid dehydrogenases.

Identifier: GO:0030976
Synonyms: aneurine pyrophosphate binding; cocarboxylase binding; diphosphothiamin binding; thiamin pyrophosphate binding; TPP binding
Parent terms: is a vitamin binding; is a anion binding; is a cation binding; is a quaternary ammonium group binding; is a heterocyclic compound binding; is a sulfur compound binding
Aspect: molecular function
Evidence codes: IBA biological aspect of ancestor; IEA electronic annotation

Genes annotated directly (3):
- PA0222 (hypothetical protein): enables, IBA
- PA2377 (hypothetical protein): enables, IBA
- PA3250 (hypothetical protein): enables, IBA

Genes annotated directly: enables, IEA (12):
- aruI (hypothetical protein)
- PA2035 (thiamine pyrophosphate protein)
- gcl (glyoxylate carboligase)
- PA4180 (acetolactate synthase)
- ilvI (acetolactate synthase 3 catalytic subunit)
- PA2108 (thiamine pyrophosphate protein)
- dxs (1-deoxy-D-xylulose-5-phosphate synthase)
- mdlC (benzoylformate decarboxylase)
- PA3506 (hypothetical protein)
- poxB (pyruvate dehydrogenase)
- sucA (2-oxoglutarate dehydrogenase subunit E1)
- PA1417 (hypothetical protein)
